microRNA set: response to food (GO:0032094)
Species: Homo sapiens
Database: miEAA, GO Annotations indirect mature

microRNAs (64):
- hsa-miR-30b-3p
- hsa-miR-2114-3p
- hsa-miR-4455
- hsa-miR-1229-5p
- hsa-miR-6788-5p
- hsa-miR-6823-3p
- hsa-miR-3689b-3p
- hsa-miR-4738-3p
- hsa-miR-298
- hsa-miR-1827
- hsa-miR-30c-2-3p
- hsa-miR-574-5p
- hsa-miR-149-3p
- hsa-miR-6871-5p
- hsa-miR-100-5p
- hsa-miR-6799-5p
- hsa-miR-21-5p
- hsa-miR-2278
- hsa-miR-4695-5p
- hsa-miR-3122
- hsa-miR-33a-5p
- hsa-miR-3913-5p
- hsa-miR-3689a-3p
- hsa-miR-30c-1-3p
- hsa-miR-455-3p
- hsa-miR-887-5p
- hsa-miR-3132
- hsa-miR-6779-5p
- hsa-miR-6499-3p
- hsa-miR-1273h-5p
- hsa-miR-34a-5p
- hsa-miR-4717-5p
- hsa-miR-375-3p
- hsa-miR-106a-5p
- hsa-miR-7106-5p
- hsa-miR-450a-1-3p
- hsa-miR-6513-5p
- hsa-miR-197-5p
- hsa-miR-4728-5p
- hsa-miR-7847-3p
- hsa-miR-6883-5p
- hsa-miR-2681-5p
- hsa-miR-3665
- hsa-miR-6894-5p
- hsa-miR-340-5p
- hsa-miR-6880-5p
- hsa-miR-765
- hsa-miR-4743-5p
- hsa-miR-6785-5p
- hsa-miR-1910-3p
- hsa-miR-6511a-5p
- hsa-miR-3689c
- hsa-miR-4668-5p
- hsa-miR-650
- hsa-miR-495-5p
- hsa-miR-7154-3p
- hsa-miR-3612
- hsa-miR-766-5p
- hsa-miR-3686
- hsa-miR-1306-5p
- hsa-miR-6780a-5p
- hsa-miR-383-3p
- hsa-miR-6516-5p
- hsa-miR-6861-5p
